# Urethral cancer

Organism: Homo sapiens
Source: Enrichr library Rare Diseases GeneRIF Gene Lists
Set type: genes associated with a disease
Resource: https://www.ncbi.nlm.nih.gov/gene/about-generif

Genes (28):
ALK, AMACR, BCL6, DPP4, ERG, ETV1, FHIT, FOXP3, GATA3, HNF1B, KAT2A, KAT2B, KIT, KLK3, MDM2, MIR145, MUC1, MUC2, MUC4, MUC5AC, MUC6, NRAS, PTEN, SDC1, SLC2A1,
TERT, TP53, TRPV2
